Phenotype: normal duration of septum assembly
Species: Schizosaccharomyces pombe
Database: PomBase single-locus phenotype annotations
Description: A cell cycle phenotype observed in the vegetative growth phase of the life cycle in which the duration of septum assembly is normal (i.e. indistinguishable from wild type).
Identifier: FYPO:0005019
Synonyms: normal duration of division septum assembly; normal duration of septum assembly during vegetative growth
Parent terms: is a normal septum assembly

Genes whose perturbation gives this phenotype (1):
- blt1 (ubiquitin domain-like protein Blt1): blt1delta (deletion, microscopy) PMID:24790095
